# Activation of Matrix Metalloproteinases

Organism: Homo sapiens
Source: Harmonizome dataset Reactome Pathways 2024
Set type: pathway
Association: protein-pathway associations from curated pathways
Measurement: association by literature curation

Genes (33):
- CMA1 (chymase 1)
- COL18A1 (collagen type XVIII alpha 1 chain)
- CTRB1 (chymotrypsinogen B1)
- CTRB2 (chymotrypsinogen B2)
- CTSG (cathepsin G)
- CTSK (cathepsin K)
- CTSV (cathepsin V)
- ELANE (elastase, neutrophil expressed)
- FURIN (furin, paired basic amino acid cleaving enzyme)
- KLK2 (kallikrein related peptidase 2)
- KLKB1 (kallikrein B1)
- MMP1 (matrix metallopeptidase 1)
- MMP10 (matrix metallopeptidase 10)
- MMP11 (matrix metallopeptidase 11)
- MMP13 (matrix metallopeptidase 13)
- MMP14 (matrix metallopeptidase 14)
- MMP15 (matrix metallopeptidase 15)
- MMP16 (matrix metallopeptidase 16)
- MMP17 (matrix metallopeptidase 17)
- MMP2 (matrix metallopeptidase 2)
- MMP24 (matrix metallopeptidase 24)
- MMP25 (matrix metallopeptidase 25)
- MMP3 (matrix metallopeptidase 3)
- MMP7 (matrix metallopeptidase 7)
- MMP8 (matrix metallopeptidase 8)
- MMP9 (matrix metallopeptidase 9)
- PLG (plasminogen)
- PRSS1 (serine protease 1)
- PRSS2 (serine protease 2)
- SPOCK3 (SPARC (osteonectin), cwcv and kazal like domains proteoglycan 3)
- TIMP1 (TIMP metallopeptidase inhibitor 1)
- TIMP2 (TIMP metallopeptidase inhibitor 2)
- TPSAB1 (tryptase alpha/beta 1)

Link: https://reactome.org/PathwayBrowser/#/R-HSA-1592389
